Organism: Homo sapiens
Source: Probes & Drugs

Targets (6):
- GRIN1 (glutamate ionotropic receptor NMDA type subunit 1): cellular pActivity 5.01
- GRIN2A (glutamate ionotropic receptor NMDA type subunit 2A): cellular pActivity 4.65
- GRIN2B (glutamate ionotropic receptor NMDA type subunit 2B): cellular pActivity 4.55
- GRIN2C (glutamate ionotropic receptor NMDA type subunit 2C): cellular pActivity 5.01
- GRIN2D (glutamate ionotropic receptor NMDA type subunit 2D): cellular pActivity 4.98
- SFRP1 (secreted frizzled related protein 1): biochemical pActivity 6.14; cellular pActivity 5.14

Compound: PD129157
